SULEIMAN-EL-HATTAB SYNDROME
Rattus norvegicus, Rat Genome Database disease ontology annotations

This is an autosomal recessive multisystem developmental disorder characterized by hypotonia and feeding difficulties soon after birth, global developmental delay with impaired intellectual development and poor expressive speech, and a general happy demeanor. There is a distinctive facial appearance with microcephaly, thick arched eyebrows with synophrys, hypertelorism, epicanthal folds, low-set ears, broad nasal bridge, and thin upper lip.

Identifier: DOID:9000991
Synonyms: SULEHS; TASP1-RELATED DISORDER
Parent terms: is a syndrome; is a Multiple Abnormalities
Evidence codes: ISO sequence orthology

Genes annotated directly (2):
- Tasp1 (taspase 1): ISO from OMIM; ISO from ClinVar PMID:25741868
- Aff2 (ALF transcription elongation factor 2): ISO from ClinVar PMID:25741868
